Phenotype: chemical compound accumulation: decreased (zinc(2+))
Species: Saccharomyces cerevisiae S288C
Database: Saccharomyces Genome Database phenotype annotations
Parent terms: is a chemical compound accumulation: decreased

Genes whose perturbation gives this phenotype (9):
- CIT1 (citrate (Si)-synthase CIT1): null, classical genetics, decreased mitochondrial zinc accumulation PMID:20404342
- HIP1 (histidine permease): null, classical genetics PMID:9790586
- MDH1 (malate dehydrogenase MDH1): null, classical genetics, decreased mitochondrial zinc accumulation PMID:20404342
- MZM1 (Mzm1p): null, classical genetics, decreased mitochondrial zinc accumulation PMID:20404342
- PHO84 (phosphate transporter PHO84): null, classical genetics, YPD supplemented with ZnCl2 (750 uM) PMID:12923174
- TBS1 (Tbs1p): null, classical genetics, decreased mitochondrial zinc accumulation PMID:20404342
- YPK9 (putative acid anhydride hydrolase): overexpression, classical genetics, late stationary phase | zinc(2+) (5mM), stress responsive, being able to reduce intracellular Zn2+ levels by 14-fold when overexpressed comp PMID:32954262
- ZRT1 (high-affinity Zn(2+) transporter ZRT1): null, classical genetics, intracellular zinc levels reduced by 38% PMID:26999708; null, classical genetics, intracellular zinc levels reduced by 52%, relative to wt where a 60% decrease was noted PMID:26999708
- ZRT2 (low-affinity Zn(2+) transporter ZRT2): null, classical genetics, intracellular zinc levels reduced by 48% PMID:26999708
